# PMC7833686-mmc5.xlsx-e Q1En30 v1-CEBPD CEBPD

Organism: Homo sapiens
Source: Enrichr library Rummagene transcription factors
Set type: gene sets mined from supplementary tables of open-access papers
Resource: https://rummagene.com/

Genes (441):
ZNF746, EVC2, HOXC8, CDKN2B, CDIPT, SOCS2, ZNF764, FEM1C, H3C14, NRARP, TSC22D2, LATS2, STK38, SPRED1, PPP2R2A, EIF1B, RNF103, SQSTM1, MTMR3, BTBD7, KIF3B, COX19, GADD45B, RNF139, ZFAND5,
RBM15B, ZNF383, ZFP82, LMTK2, RNF227, DDX42, RIOX2, KLF2, DDX5, MAP1LC3B, MAP2K4, SFSWAP, ARG2, ZNF266, INA, HCN2, SOCS3, MAP3K4, RPP38, UBIAD1, RFX7, EAF1, CLK4, CCNT1, ID3,
CRK, ZNF558, BNIP1, OGFR, HPS6, ZBTB34, TNKS2, WDR45B, CPEB3, ZCCHC2, SRRM3, H3C2, DUSP16, RREB1, CHIC2, AMIGO2, BMP2, RBAK, TGS1, VPS37B, BNC1, DCAF5, H2AC4, BOD1, SERTAD3,
PDE4D, TFAP2A, BOD1L2, ATL2, PPP2R5C, RP9, BAIAP2L1, TPPP, WDR82, EFNA4, COPS2, TNFRSF21, JUND, TBC1D20, PPP2R2D, HMGXB3, NCKAP5L, SPINDOC, RHOT1, DDIT4, CHMP1B, JMY, RHOB, TADA2B, MEF2D,
ZNF12, NR3C1, PPP6C, ZNF274, PLEKHM2, IER3, MSL1, TENT4B, MARK4, ZC3HAV1, DNAJC5, GCH1, BORCS6, TENT5A, CDKN2A, NRIP1, TMEM51, DHX36, SLC17A5, SEC24B, EOMES, BRPF1, LRRC8E, LRFN1, ZNF322,
PER1, CDKN1A, CMTM8, HBEGF, RASAL2, MEIS2, SOX4, CEBPA, ZFP36, SETD5, ITPKC, TCF24, ANKRD33B, FRAT2, IBTK, KMT5B, AP5B1, ZNF277, AVPI1, DYRK1A, RESF1, SNX33, ZSWIM6, TRIM11, PPM1D,
LIF, TM4SF1, HEY1, ZNF557, NFIL3, CCDC107, RSRC2, HOXA1, SNRK, NUDT4, ARRDC2, ARID5B, GSPT2, KLF4, GTF2H4, PPP3R1, ERBIN, KMT2C, RIPK4, PHLDB3, CCNJ, MCL1, MSANTD4, SMIM3, EXOC8,
DDIT3, B4GALT5, ZNF217, SH3BP4, SERTAD2, CSNK2A2, SACK1G, MRPL44, CSRNP1, ENC1, YTHDF1, KIF13A, AFF4, HMGXB4, F2RL1, UBE2F, BUD13, PDGFB, PTHLH, INTS5, XBP1, IER2, ZC3H12C, SOX18, ZSWIM4,
ZBTB6, AMOTL2, ABCC1, CLVS2, FOXO3, TRIB1, PLAG1, SMNDC1, PXDC1, SRXN1, MTFMT, ALG2, CNOT4, CMTR2, ZBTB5, PDP1, SETD1B, ITPRIP, TIAL1, NUDT19, ZXDB, TUFT1, HIVEP2, ZFX, JAG1,
FZD6, UBE2O, HIC2, SAMD8, EPHB4, H3C13, DACT1, JMJD1C, BCL3, CDC42EP3, BOD1L1, SLC25A33, ZNF592, KIF21A, ACHE, RAD54L2, PHACTR4, STX11, SCAF4, DUSP5, KAT6A, ZBTB10, ELOA, PPP1R18, RGS16,
FHIP2A, FOXK1, ERRFI1, ZNF608, NXN, PCGF2, JUNB, SPPL3, MYNN, CEBPB, PARP12, LSM12, ITPRID2, ZNF561, RICTOR, SRC, MICAL3, ZNF317, URB2, TIPARP, SPRY2, PVR, YOD1, ZNF281, ZNF341,
ZFTA, ZNF878, FRS2, REL, SUSD6, PNRC1, TBC1D12, DLG4, SEC14L1, NR4A1, KIAA0232, DUSP3, ZNF629, HOXD13, IRS1, TLK2, NIPBL, CHAC1, HAPSTR1, ARID1A, FAM53C, GDF11, EPC1, GLIS2, KLF10,
MIDN, ZNF597, GDF15, SRFBP1, BDNF, ARRDC4, BRD2, FBXO42, MED9, BRPF3, TNFRSF1A, H3C15, CCN2, TXLNG, LRRC42, CDC14A, FAM193A, PLPP3, FBXO11, FOXG1, ARID3B, FAM43A, HOXD9, DUSP6, PPP1R9B,
GINS3, DENND5B, HES1, TAF7, AMMECR1L, TPRN, FOXO1, MB21D2, LYN, USP35, SETD2, OXSM, MAP1LC3B2, IER5, ZNF280B, MTERF4, CDKN1B, USP43, KLF3, NSMCE3, ZNF436, SHLD3, UBA2, PRP4K, CREBRF,
LPIN2, ELK1, NFYB, GMEB2, HES7, ABL1, SOX2, H2AC8, ZNFX1, CITED2, LSM14A, DDX24, CABLES1, ID1, CREBZF, PDGFA, ZBTB24, GRSF1, RNF24, CCNL1, RNF168, ZBTB43, HDAC9, OTUD1, MTPAP,
SPATA2, FSTL3, UBN1, DUSP2, AMIGO1, LIMA1, ZNF562, AAR2, KMT2E, SKIL, NCOA6, NOA1, ARID2, MARS2, ZXDA, NR4A3, KRT18, H2BC5, ASPNAT, NOCT, FGFR1OP2, EYA3, RIC1, SOCS5, SPRY1,
IER5L, CASP9, PPP1R15B, RPRM, HNRNPDL, EPOP, ATOSB, PHAF1, DMRTA1, HEYL, SOWAHC, H1-0, EID2, AMBRA1, BCL10, SLC25A3, MSL2, MT-ND1, GOLGA5, SETDB1, HECA, RAB12, PRICKLE1, TRAF4, TENT5B,
SNIP1, NCOA3, LRRC57, RLF, ZNF579, ZFP37, GATA6, ZFP30, SMAD7, CDC42SE1, MRPL10, UBTD1, GLIS3, GNA13, SLC17A7, KANSL1

Study: PMC7833686
